Organism: Rattus norvegicus
Source: miEAA, GO Annotations indirect mature

microRNAs (5):
rno-let-7a-5p, rno-miR-18a-5p, rno-miR-19b-3p, rno-miR-378a-3p, rno-miR-378a-5p

microRNA set: negative regulation of stress-activated MAPK cascade (GO:0032873)
